Organism: Homo sapiens
Source: Harmonizome dataset Pathway Commons Protein-Protein Interactions
Set type: interacting protein
Association: protein-protein associations from low-throughput or high-throughput protein-protein interaction data
Measurement: association by data aggregation

Genes (130):
CEP170B, DFFB, PASK, ISOC1, STIM2, ZRANB2, LMNA, RBBP4, RUBCN, MAST3, RBBP6, PPP2R2D, FNIP1, MLF2, MKI67, RANBP2, CKB, HSP90AB1, UBC, WDR6, STRN4, RANBP1, NUP153, UVRAG, HNRNPL,
ACIN1, MAT2A, AMOT, RUVBL2, YWHAZ, EDARADD, RB1CC1, SPTLC1, RGPD4, KIF5B, SH3PXD2A, YWHAG, SAFB2, BAIAP2L1, BRCC3, TTN, NPM1, NUP160, TMBIM4, GFPT1, BECN1, RUBCNL, VPS33A, TOP2B, GYG1,
RBBP7, EWSR1, SEPTIN5, SAFB, GAPDH, ULK1, STIM1, PTPRA, TGFBRAP1, HERC1, CIDEB, YWHAE, TPR, PIK3R4, YWHAB, FLCN, MATR3, PIK3C3, LRRK2, AGL, NAP1L5, CASP3, HSP90AA1, RIF1, FERMT2,
USP15, TOM1L2, PRKAA1, BAK1, NUP50, NUP62, RPS6KA3, MCC, GYS1, PARS2, VPS18, MAP3K6, GZMM, CDC37, PFAS, ACSL4, CYP4B1, CBX3, SMC1A, TMPO, MAT2B, CDC42EP1, TUBB, HECTD1, EIF3G,
BZW2, MAP3K5, YWHAQ, EFTUD2, PRKAA2, NAP1L4, PRKAB2, TUBA1A, PRKAG2, ATG3, PPP5C, CNBP, IQGAP2, GZMB, CENPF, NECAB2, CLPB, NUCLEOLIN, YWHAH, PML, PRKAG1, PIK3CG, CALM1, LMNB1, EIF5,
NUMA1, EIF6, CASP7, CTPS1, TP53BP1

Gene list: DFFA
DNA fragmentation factor, 45kDa, alpha polypeptide. Apoptosis is a cell death process that removes toxic and/or useless cells during mammalian development. The apoptotic process is accompanied by shrinkage and fragmentation of the cells and nuclei and degradation of the chromosomal DNA into nucleosomal units. DNA fragmentation factor (DFF) is a heterodimeric protein of 40-kD (DFFB) and 45-kD (DFFA) subunits. DFFA is the substrate for caspase-3 and triggers DNA fragmentation during apoptosis. DFF becomes activated when DFFA is cleaved by caspase-3. The cleaved fragments of DFFA dissociate from DFFB, the active component of DFF. DFFB has been found to trigger both DNA fragmentation and chromatin condensation during apoptosis. Two alternatively spliced transcript variants encoding distinct isoforms have been found for this gene. [provided by RefSeq, Jul 2008] (NCBI Entrez Gene Database, 1676)
Link: http://www.ncbi.nlm.nih.gov/gene/1676
